GO term: spinal cord patterning
Species: Danio rerio
Database: Gene Ontology annotations
Description: The regionalization process that regulates the coordinated growth and establishes the non-random spatial arrangement of the spinal cord.
Identifier: GO:0021511
Parent terms: is a regionalization; part of spinal cord development
Child terms with annotated genes: spinal cord anterior/posterior patterning (2); spinal cord dorsal/ventral patterning (8)
Aspect: biological process
Evidence codes: IMP mutant phenotype

Genes annotated directly (1):
- cdh2 (cadherin 2, type 1, N-cadherin (neuronal)): acts upstream of or within, IMP PMID:9007241

Further genes annotated to more specific terms (10):
- mib1 (MIB E3 ubiquitin protein ligase 1)
- sspo (SCO-spondin)
- wnt8a (wingless-type MMTV integration site family, member 8a)
- gli1 (GLI family zinc finger 1)
- lhx3 (LIM homeobox 3)
- tcf7 (transcription factor 7)
- lhx4 (LIM homeobox 4)
- evx1 (even-skipped homeobox 1)
- foxn4 (forkhead box N4)
- prdm12b (PR domain containing 12b)
